Disease: monilethrix 1
Species: Danio rerio
Database: Alliance of Genome Resources disease annotations
Description: A hair disease that is characterized by beading of the hair shaft caused by periodic constrictions and that has material basis in heterozygous mutation in the hair cortex keratin gene KRT86 on chromosome 12q13.
Identifier: DOID:0061145
Synonyms: MNLIX1
Parent terms: is a monilethrix
Evidence codes: IEA electronic annotation

Associated genes (1):
- zgc:136930 (zgc:136930): implicated via orthology, IEA based on KRT86 (Hsa)
